Vaginal atresia
Homo sapiens, Human Phenotype Ontology gene annotations

Congenital occlusion of the vagina or adhesion of the walls of the vagina causing occlusion.

Identifier: HP:0000148
Synonyms: Abnormally closed or absent vagina
Parent terms: is a Abnormal vagina morphology; is a Genital tract atresia

Genes with this phenotype in their diseases (20):
- POR (cytochrome p450 oxidoreductase): Antley-Bixler syndrome without genital anomalies or disordered steroidogenesis (OMIM:207410)
- CCDC28B (coiled-coil domain containing 28B): Bardet-Biedl syndrome 1 (OMIM:209900)
- FREM2 (FRAS1 related extracellular matrix 2): Fraser syndrome (ORPHA:2052, frequent)
- TBX4 (T-box transcription factor 4): Tetraamelia-multiple malformations syndrome (ORPHA:3301, frequent)
- BBS1 (Bardet-Biedl syndrome 1): Bardet-Biedl syndrome 1 (OMIM:209900)
- MED12 (mediator complex subunit 12): Hardikar syndrome (ORPHA:1415, occasional)
- WT1 (WT1 transcription factor): Meacham syndrome (ORPHA:3097, very frequent)
- ARL6 (ARF like GTPase 6): Bardet-Biedl syndrome 1 (OMIM:209900)
- MKKS (MKKS centrosomal shuttling protein): McKusick-Kaufman syndrome (OMIM:236700); Bardet-Biedl syndrome 6 (OMIM:605231, 1/4)
- FGFR2 (fibroblast growth factor receptor 2): Antley-Bixler syndrome without genital anomalies or disordered steroidogenesis (OMIM:207410); Apert syndrome (OMIM:101200)
- GATA3 (GATA binding protein 3): Hypoparathyroidism-sensorineural deafness-renal disease syndrome (ORPHA:2237, very rare)
- BBS12 (Bardet-Biedl syndrome 12): Bardet-Biedl syndrome 12 (OMIM:615989, 1/2)
- ITGA8 (integrin subunit alpha 8): renal hypodysplasia/aplasia 1 (OMIM:191830)
- RSPO2 (R-spondin 2): Tetraamelia-multiple malformations syndrome (ORPHA:3301, frequent)
- FRAS1 (Fraser extracellular matrix complex subunit 1): Fraser syndrome (ORPHA:2052, frequent); Fraser syndrome 1 (OMIM:219000)
- DYNC2LI1 (dynein cytoplasmic 2 light intermediate chain 1): short-rib thoracic dysplasia 15 with polydactyly (OMIM:617088)
- GRIP1 (glutamate receptor interacting protein 1): Fraser syndrome (ORPHA:2052, frequent)
- FREM1 (FRAS1 related extracellular matrix 1): oculotrichoanal syndrome (OMIM:248450, 1/7)
- KIF14 (kinesin family member 14): lethal fetal cerebrorenogenitourinary agenesis/hypoplasia syndrome (OMIM:616258, 1/2); microcephaly 20, primary, autosomal recessive (OMIM:617914, 1/7)
- WNT3 (Wnt family member 3): tetraamelia syndrome 1 (OMIM:273395, 1/2); Tetraamelia-multiple malformations syndrome (ORPHA:3301, frequent)
